Disease: glutaric acidemia type 3
Species: Mus musculus
Database: Alliance of Genome Resources disease annotations
Description: A peroxisomal disease characterized by isolated accumulation of glutaric acid in the absence of other clinical phenotype that has material basis in homozygous or compound heterozygous mutation in the SUGCT gene on chromosome 7p14.1.
Identifier: DOID:0112246
Synonyms: GA3; GA III; glutaric aciduria 3; Glutaric Aciduria III; glutaric aciduria type 3; Glutaryl-CoA Oxidase Deficiency
Parent terms: is a autosomal recessive disease; is a Glutaric Aciduria; is a peroxisomal disease
Evidence codes: IEA electronic annotation; TAS traceable author statement

Associated genes (1):
- Sugct (succinyl-CoA glutarate-CoA transferase): implicated, TAS (Sugct<tm1.2Kald>) PMID:31722069 | implicated via orthology, IEA based on SUGCT (Hsa)
